Organism: Homo sapiens
Source: Enrichr library Rummagene transcription factors
Set type: gene sets mined from supplementary tables of open-access papers
Resource: https://rummagene.com/

Genes (102):
- SLC25A12 (solute carrier family 25 member 12)
- IQGAP3 (IQ motif containing GTPase activating protein 3)
- NOG (noggin)
- KIF24 (kinesin family member 24)
- GPR37 (G protein-coupled receptor 37)
- CHRNB2 (cholinergic receptor nicotinic beta 2 subunit)
- SNRK (SNF related kinase)
- RUMY3 (RUMY family member 3)
- RUMY1 (regulator of UNG2 and MKLN1 interacting yippee protein 1)
- NFS1 (NFS1 cysteine desulfurase)
- DYNC1I1 (dynein cytoplasmic 1 intermediate chain 1)
- PRICKLE2 (prickle planar cell polarity protein 2)
- SLC35F2 (solute carrier family 35 member F2)
- NFATC4 (nuclear factor of activated T cells 4)
- CDH18 (cadherin 18)
- RNF17 (ring finger protein 17)
- GABRA5 (gamma-aminobutyric acid type A receptor subunit alpha5)
- FAM135B (family with sequence similarity 135 member B)
- SPATA13 (spermatogenesis associated 13)
- COX4I1 (cytochrome c oxidase subunit 4I1)
- PHACTR3 (phosphatase and actin regulator 3)
- SHCBP1 (SHC binding and spindle associated 1)
- SYT3 (synaptotagmin 3)
- KLHL1 (kelch like family member 1)
- SPOCK1 (SPARC (osteonectin), cwcv and kazal like domains proteoglycan 1)
- GLRB (glycine receptor beta)
- ELMOD1 (ELMO domain containing 1)
- PGBD5 (piggyBac transposable element derived 5)
- DNAJC6 (DnaJ heat shock protein family (Hsp40) member C6)
- EBF2 (EBF transcription factor 2)
- DUSP10 (dual specificity phosphatase 10)
- SLC1A1 (solute carrier family 1 member 1)
- RUMY4 (RUMY family member 4)
- TNR (tenascin R)
- CYP4X1 (cytochrome P450 family 4 subfamily X member 1)
- ABCD2 (ATP binding cassette subfamily D member 2)
- SCN3A (sodium voltage-gated channel alpha subunit 3)
- KHDRBS3 (KH RNA binding domain containing, signal transduction associated 3)
- CRYM (crystallin mu)
- MCTP1 (multiple C2 and transmembrane domain containing 1)
- NPAS3 (neuronal PAS domain protein 3)
- TMEM39A (transmembrane protein 39A)
- MMP24 (matrix metallopeptidase 24)
- MCAM (melanoma cell adhesion molecule)
- GPR22 (G protein-coupled receptor 22)
- B3GALT2 (beta-1,3-galactosyltransferase 2)
- FGFR3 (fibroblast growth factor receptor 3)
- SEMA3C (semaphorin 3C)
- CNIH3 (cornichon family AMPA receptor auxiliary protein 3)
- RUMY2 (RUMY family member 2)
- CLTA (clathrin light chain A)
- NELL2 (neural EGFL like 2)
- GRM2 (glutamate metabotropic receptor 2)
- GARNL3 (GTPase activating Rap/RanGAP domain like 3)
- EME1 (essential meiotic structure-specific endonuclease 1)
- GSTM3 (glutathione S-transferase mu 3)
- HTR1A (5-hydroxytryptamine receptor 1A)
- DENND4A (DENN domain containing 4A)
- RUNDC3B (RUN domain containing 3B)
- RORB (RAR related orphan receptor B)
- MARCHF3 (membrane associated ring-CH-type finger 3)
- MEF2C (myocyte enhancer factor 2C)
- NAV3 (neuron navigator 3)
- CDK5 (cyclin dependent kinase 5)
- GPC1 (glypican 1)
- PLK2 (polo like kinase 2)
- LMO7 (LIM domain 7)
- STARD5 (StAR related lipid transfer domain containing 5)
- SLA (Src like adaptor)
- FAM110B (family with sequence similarity 110 member B)
- DLG2 (discs large MAGUK scaffold protein 2)
- NRXN1 (neurexin 1)
- NR4A2 (nuclear receptor subfamily 4 group A member 2)
- LMNB2 (lamin B2)
- GPR85 (G protein-coupled receptor 85)
- KIAA0319 (KIAA0319)
- ACSL1 (acyl-CoA synthetase long chain family member 1)
- LDB2 (LIM domain binding 2)
- SLC41A2 (solute carrier family 41 member 2)
- DSEL (dermatan sulfate epimerase like)
- CPEB3 (cytoplasmic polyadenylation element binding protein 3)
- MAPRE3 (microtubule associated protein RP/EB family member 3)
- SRD5A1 (steroid 5 alpha-reductase 1)
- KCNJ3 (potassium inwardly rectifying channel subfamily J member 3)
- TRIM67 (tripartite motif containing 67)
- VSNL1 (visinin like 1)
- SLC30A4 (solute carrier family 30 member 4)
- ESPL1 (extra spindle pole bodies like 1, separase)
- MFSD6 (major facilitator superfamily domain containing 6)
- ARAP3 (ArfGAP with RhoGAP domain, ankyrin repeat and PH domain 3)
- SNAP25 (synaptosome associated protein 25)
- HCN1 (hyperpolarization activated cyclic nucleotide gated potassium channel 1)
- TEX2 (testis expressed 2)
- FAR2 (fatty acyl-CoA reductase 2)
- RALYL (RALY RNA binding protein like)
- DOCK3 (dedicator of cytokinesis 3)
- INPPL1 (inositol polyphosphate phosphatase like 1)
- AMBN (ameloblastin)
- CNTN1 (contactin 1)
- KCNK9 (potassium two pore domain channel subfamily K member 9)
- SCN2A (sodium voltage-gated channel alpha subunit 2)
- SEMA4G (semaphorin 4G)

Gene list: PMC6070530-41398 2018 200 MOESM3 ESM.xlsx-regional Cluster PFC-MSC-age-bin 1 MSC
Study: PMC6070530
